dynein-driven meiotic oscillatory nuclear movement
Candida dubliniensis CD36, Gene Ontology annotations

Oscillatory movement of the nucleus involved in meiosis I. This oscillatory movement is led by an astral microtubule array emanating from the spindle pole body, and driven by the microtubule motor cytoplasmic dynein.

Identifier: GO:0030989
Synonyms: HNM; horsetail movement; horsetail nuclear movement
Parent terms: is a nuclear migration along microtubule; is a meiotic cell cycle process; part of meiosis I
Aspect: biological process
Evidence codes: IEA electronic annotation

Genes annotated directly (1):
- CD36_10560 (microtubule-binding protein): acts upstream of or within, IEA
